Organism: Mus musculus
Source: TargetScan Mouse
Method: predicted from conserved seed matches in 3' UTRs; 8mer sites are usually the strongest, then 7mer-m8 and 7mer-A1

Predicted targets whose best site is 7mer-1a (27):
Bhlhe41 Brd3 Cdh6 Ctc1 Dynll2 Echdc1 Eif4g2 Elf1 Emp1 Hnrnpa2b1 Irx2 Kdm5a Magt1 Matr3 Memo1 Per1 Prrc2c Rnf11 Rufy2 Slc23a2 Slc24a2 Slc4a8 Tcerg1 Tox4 Ube2b
Ube2d2a Zc3h7b

Predicted targets whose best site is 7mer-m8 (67):
- Stxbp4 (syntaxin binding protein 4)
- Mga (MAX gene associated)
- Leap2 (liver-expressed antimicrobial peptide 2)
- Zc3h12c (zinc finger CCCH type containing 12C)
- Nr3c2 (nuclear receptor subfamily 3, group C, member 2)
- Adnp (activity-dependent neuroprotective protein)
- Enc1 (ectodermal-neural cortex 1)
- Faf2 (Fas associated factor family member 2)
- Tex9 (testis expressed gene 9)
- Fam168b (family with sequence similarity 168, member B)
- Traf3 (TNF receptor-associated factor 3)
- Ing2 (inhibitor of growth family, member 2)
- Smarcal1 (SNF2 related chromatin remodeling ATPase like 1)
- Mnt (max binding protein)
- Vcf1 (VCP nuclear cofactor family member 1)
- Tm9sf3 (transmembrane 9 superfamily member 3)
- Dtna (dystrobrevin alpha)
- Tmem167b (transmembrane protein 167B)
- Slc26a3 (solute carrier family 26, member 3)
- Mturn (maturin, neural progenitor differentiation regulator homolog (Xenopus))
- Zfp704 (zinc finger protein 704)
- Slc8a1 (solute carrier family 8 (sodium/calcium exchanger), member 1)
- Sgms2 (sphingomyelin synthase 2)
- Zbtb34 (zinc finger and BTB domain containing 34)
- Dtl (denticleless E3 ubiquitin protein ligase)
- Gopc (golgi associated PDZ and coiled-coil motif containing)
- Eif4h (eukaryotic translation initiation factor 4H)
- Fam20a (FAM20A, golgi associated secretory pathway pseudokinase)
- Nup153 (nucleoporin 153)
- Ywhah (tyrosine 3-monooxygenase/tryptophan 5-monooxygenase activation protein, eta polypeptide)
- Gm9804 (predicted gene 9804)
- Marchf6 (membrane associated ring-CH-type finger 6)
- Mapre1 (microtubule-associated protein, RP/EB family, member 1)
- Ubxn7 (UBX domain protein 7)
- Ammecr1 (AMMECR nuclear protein 1)
- Vim (vimentin)
- Rad51d (RAD51 paralog D)
- Ahcyl2 (S-adenosylhomocysteine hydrolase-like 2)
- Fzd3 (frizzled class receptor 3)
- Atmin (ATM interactor)
- Cxxc5 (CXXC finger 5)
- Elf2 (E74-like factor 2)
- Fbxo48 (F-box protein 48)
- Naa15 (N(alpha)-acetyltransferase 15, NatA auxiliary subunit)
- Tcf20 (transcription factor 20)
- Abhd2 (abhydrolase domain containing 2)
- Meis1 (Meis homeobox 1)
- Senp2 (SUMO/sentrin specific peptidase 2)
- Srsf1 (serine and arginine-rich splicing factor 1)
- Foxo3 (forkhead box O3)
- Elavl4 (ELAV like RNA binding protein 4)
- Rc3h2 (ring finger and CCCH-type zinc finger domains 2)
- Zfp608 (zinc finger protein 608)
- Usp15 (ubiquitin specific peptidase 15)
- Usp2 (ubiquitin specific peptidase 2)
- Ark2c (arkadia (RNF111) C-terminal like ring finger ubiquitin ligase 2C)
- Nptn (neuroplastin)
- Hacd2 (3-hydroxyacyl-CoA dehydratase 2)
- Phf20l1 (PHD finger protein 20-like 1)
- E130308A19Rik (RIKEN cDNA E130308A19 gene)
- Unc5c (unc-5 netrin receptor C)
- Pea15a (proliferation and apoptosis adaptor protein 15A)
- Celf2 (CUGBP, Elav-like family member 2)
- Fos (Fos proto-oncogene, AP-1 transcription factor subunit)
- Prpf19 (pre-mRNA processing factor 19)
- Tmem200c (transmembrane protein 200C)
- Sowahc (sosondowah ankyrin repeat domain family member C)

Predicted targets whose best site is 8mer (39):
Ankrd34b, Arf6, Atxn7, B930094E09Rik, Cacna1g, Dll4, Fam53c, Fignl1, Fubp3, Gm5819, Gpr85, Gspt1, Kpna4, Lhx4, Luzp2, Med13, Mmp16, Ndfip2, Nexmif, Pacrgl, Parp8, Pde1c, Rabep1, Rbms1, Rnf216,
Rsbn1l, Rspo3, Sec23a, Smim14, Spire1, Sytl4, Trim2, Trim23, Ttbk2, Ube2w, Unkl, Wasl, Wdfy1, Zfp91

microRNA family: miR-28-3p
